membrane repolarization during action potential
Canis lupus familiaris, Gene Ontology annotations

The process in which ions are transported across a membrane such that the membrane potential changes in the direction from the positive membrane potential at the peak of the action potential towards the negative resting potential.

Identifier: GO:0086011
Parent terms: is a membrane repolarization; part of action potential
Child terms with annotated genes: membrane repolarization during cardiac muscle cell action potential (12)
Aspect: biological process
Evidence codes: IBA biological aspect of ancestor; IEA electronic annotation

Genes annotated directly (3):
- KCNA1 (potassium voltage-gated channel subfamily A member 1): involved in, IEA
- KCNH2 (potassium voltage-gated channel subfamily H member 2): involved in, IEA
- KCNQ1 (potassium voltage-gated channel subfamily Q member 1): involved in, IEA

Genes annotated directly: involved in, IBA; IEA (5):
A0A8I3P4I4, A0A8I3PYI8, KCNE2, KCNE3, KCNE5

Further genes annotated to more specific terms (5):
- DLG1 (discs large MAGUK scaffold protein 1)
- KCNA5 (potassium voltage-gated channel subfamily A member 5)
- KCNH6 (potassium voltage-gated channel subfamily H member 6)
- KCNJ8 (potassium inwardly rectifying channel subfamily J member 8)
- SCN2B (sodium voltage-gated channel beta subunit 2)
